Organism: Homo sapiens
Source: Harmonizome dataset HMDB Metabolites of Enzymes
Set type: metabolite
Association: protein-metabolite associations by manual literature curation
Measurement: association by literature curation

Genes (29):
ACP6, AGK, AGPAT1, AGPAT2, AGPAT3, AGPAT4, AGPAT5, ENPP2, GPAT3, GPAT4, LCLAT1, LIPH, LIPI, LPAR1, LPAR2, LPAR3, LPAR4, LPAR5, LPAR6, LPCAT1, LPCAT2, LPCAT4, LPGAT1, PLPP1, PLPP2,
PLPP3, PLPPR4, PTK2, PTK2B

Gene list: LPA(18:0e/0:0)
Link: http://www.hmdb.ca/metabolites/HMDB11144
